Organism: Homo sapiens
Source: miEAA, GO Annotations indirect mature

microRNAs (192):
hsa-let-7a-3p, hsa-let-7a-5p, hsa-let-7b-3p, hsa-let-7b-5p, hsa-let-7c-3p, hsa-let-7f-1-3p, hsa-let-7f-2-3p, hsa-miR-1-3p, hsa-miR-100-5p, hsa-miR-1184, hsa-miR-1185-1-3p, hsa-miR-1185-2-3p, hsa-miR-1227-5p, hsa-miR-1229-3p, hsa-miR-1249-5p, hsa-miR-1252-5p, hsa-miR-1276, hsa-miR-1301-3p, hsa-miR-1304-3p, hsa-miR-1343-3p, hsa-miR-136-5p, hsa-miR-146a-3p, hsa-miR-148b-3p, hsa-miR-155-5p, hsa-miR-181a-5p,
hsa-miR-183-5p, hsa-miR-185-3p, hsa-miR-188-3p, hsa-miR-18a-3p, hsa-miR-18b-3p, hsa-miR-1908-5p, hsa-miR-193b-3p, hsa-miR-197-3p, hsa-miR-1976, hsa-miR-19a-3p, hsa-miR-19b-3p, hsa-miR-206, hsa-miR-21-5p, hsa-miR-210-3p, hsa-miR-2114-5p, hsa-miR-216a-5p, hsa-miR-2467-3p, hsa-miR-30b-5p, hsa-miR-3120-5p, hsa-miR-3138, hsa-miR-3146, hsa-miR-3202, hsa-miR-324-3p, hsa-miR-324-5p, hsa-miR-335-5p,
hsa-miR-34a-5p, hsa-miR-361-5p, hsa-miR-3615, hsa-miR-3661, hsa-miR-3689d, hsa-miR-369-3p, hsa-miR-383-5p, hsa-miR-3936, hsa-miR-3944-5p, hsa-miR-421, hsa-miR-423-5p, hsa-miR-4254, hsa-miR-4260, hsa-miR-4261, hsa-miR-4283, hsa-miR-4326, hsa-miR-4433a-5p, hsa-miR-4433b-5p, hsa-miR-4435, hsa-miR-4436a, hsa-miR-4468, hsa-miR-4476, hsa-miR-4489, hsa-miR-4490, hsa-miR-4491,
hsa-miR-449c-3p, hsa-miR-450a-2-3p, hsa-miR-4510, hsa-miR-4524a-3p, hsa-miR-4524b-3p, hsa-miR-4530, hsa-miR-4533, hsa-miR-455-3p, hsa-miR-4657, hsa-miR-4660, hsa-miR-4666b, hsa-miR-4738-5p, hsa-miR-4747-5p, hsa-miR-4760-3p, hsa-miR-4764-5p, hsa-miR-4766-5p, hsa-miR-4772-3p, hsa-miR-4772-5p, hsa-miR-4789-5p, hsa-miR-4800-5p, hsa-miR-484, hsa-miR-5000-3p, hsa-miR-5009-5p, hsa-miR-503-5p, hsa-miR-5047,
hsa-miR-513b-3p, hsa-miR-5196-5p, hsa-miR-548a-5p, hsa-miR-548ab, hsa-miR-548ad-5p, hsa-miR-548ae-5p, hsa-miR-548ak, hsa-miR-548am-5p, hsa-miR-548ap-5p, hsa-miR-548aq-5p, hsa-miR-548ar-5p, hsa-miR-548as-5p, hsa-miR-548au-5p, hsa-miR-548av-3p, hsa-miR-548av-5p, hsa-miR-548ay-5p, hsa-miR-548b-5p, hsa-miR-548bb-5p, hsa-miR-548c-5p, hsa-miR-548d-5p, hsa-miR-548g-3p, hsa-miR-548h-5p, hsa-miR-548i, hsa-miR-548j-5p, hsa-miR-548k,
hsa-miR-548l, hsa-miR-548o-5p, hsa-miR-548w, hsa-miR-548y, hsa-miR-5572, hsa-miR-559, hsa-miR-5693, hsa-miR-604, hsa-miR-6127, hsa-miR-6129, hsa-miR-613, hsa-miR-6130, hsa-miR-6133, hsa-miR-6134, hsa-miR-615-3p, hsa-miR-619-3p, hsa-miR-631, hsa-miR-634, hsa-miR-647, hsa-miR-6510-5p, hsa-miR-6515-5p, hsa-miR-663a, hsa-miR-664a-3p, hsa-miR-6716-5p, hsa-miR-6736-3p,
hsa-miR-6760-5p, hsa-miR-6762-3p, hsa-miR-6783-3p, hsa-miR-6787-3p, hsa-miR-6787-5p, hsa-miR-6797-5p, hsa-miR-6815-5p, hsa-miR-6822-3p, hsa-miR-6823-5p, hsa-miR-6829-5p, hsa-miR-6832-5p, hsa-miR-6834-3p, hsa-miR-6842-3p, hsa-miR-6846-5p, hsa-miR-6848-5p, hsa-miR-6851-5p, hsa-miR-6865-5p, hsa-miR-6873-5p, hsa-miR-6876-5p, hsa-miR-6878-5p, hsa-miR-6888-3p, hsa-miR-6890-3p, hsa-miR-6894-5p, hsa-miR-7154-3p, hsa-miR-744-5p,
hsa-miR-7515, hsa-miR-760, hsa-miR-765, hsa-miR-766-5p, hsa-miR-769-5p, hsa-miR-7847-3p, hsa-miR-8054, hsa-miR-8057, hsa-miR-8058, hsa-miR-8066, hsa-miR-8086, hsa-miR-875-3p, hsa-miR-891a-3p, hsa-miR-922, hsa-miR-92a-3p, hsa-miR-9500, hsa-miR-98-3p

microRNA set: establishment of protein localization to chromatin (GO:0071169)
